D-type glycerophospholipase activity
Sus scrofa, Gene Ontology annotations

A glycerophospholipase activity that cleaves the second phosphodiester bond between the phosphate and phospholipid, releasing a phosphatidic acid.

Identifier: GO:0004630
Synonyms: D-type phospholipase activity; phospholipase D activity
Parent terms: is a glycerophospholipase activity; is a phosphoric diester hydrolase activity
Child terms with annotated genes: GPI anchor phospholipase D activity (1); cardiolipin phospholipase D activity (1); N-acylphosphatidylethanolamine-specific phospholipase D activity (1)
Aspect: molecular function
Evidence codes: IBA biological aspect of ancestor; IEA electronic annotation

Genes annotated directly (5):
- ENPP2 (ectonucleotide pyrophosphatase/phosphodiesterase 2): enables, IEA
- GPLD1 (glycosylphosphatidylinositol specific phospholipase D1): enables, IEA
- PLD1 (phospholipase D1): enables, IEA; IBA
- PLD2 (phospholipase D2): enables, IEA; IBA
- PLD6 (phospholipase D family member 6): enables, IEA

Further genes annotated to more specific terms (1):
NAPEPLD
